Organism: Rattus norvegicus
Source: Gene Ontology annotations
Aspect: biological process
Evidence codes: IMP mutant phenotype; ISO sequence orthology; ISS sequence or structural similarity

Genes annotated directly (7):
- Dazl (deleted in azoospermia-like): acts upstream of or within, ISO
- Gja1 (gap junction protein, alpha 1): involved in, IMP PMID:26678449
- Npm2 (nucleophosmin/nucleoplasmin 2): involved in, ISO
- Ooep (oocyte expressed protein): involved in, ISO
- Sirt2 (sirtuin 2): involved in, ISS; ISO
- Wnt4 (Wnt family member 4): acts upstream of or within, ISO
- Wnt5a (Wnt family member 5A): acts upstream of or within, ISO

Further genes annotated to more specific terms (13):
Eif4g3, Rad51ap1, Piwil2, Msx2, Ube2b, Dmrt1, Camk2b, Msx1, Stra8, Npr2, Meiosin, Plcb1, Prdm9

GO term: positive regulation of meiotic nuclear division
Any process that activates or increases the frequency, rate or extent of meiosis.
Identifier: GO:0045836
Synonyms: positive regulation of meiosis; up regulation of meiosis; up-regulation of meiosis; upregulation of meiosis
Parent terms: is a regulation of meiotic nuclear division; is a positive regulation of meiotic cell cycle; is a positive regulation of nuclear division; is a positive regulation of cell cycle process
Regulates: positively regulates meiotic nuclear division
Child terms with annotated genes: positive regulation of reciprocal meiotic recombination (3); positive regulation of meiosis I (4); activation of meiosis (7)
